# PMC10103953-media-7.xlsx-down-gene

Organism: Homo sapiens
Source: Enrichr library Rummagene signatures
Set type: gene sets mined from supplementary tables of open-access papers
Resource: https://rummagene.com/

Labelled down (620):
OSER1, MLEC, RAB40AL, DCPS, NUBP2, MT-CYB, FICD, NTN4, EBP, SDF2L1, DUSP10, HILPDA, CTU1, TIMM44, JUND, GCLM, SREK1, RNF114, ARHGAP29, SEPHS2, SLC39A7, NOL7, IFRD1, TRIM29, HOMER2,
TKT, TOP1, UNC5B, ARHGEF2, TAX1BP1, SLC38A2, PDCD4, EMC9, GTPBP2, AHI1, NANS, CHD9, ATXN1, RSL1D1, DHPS, IRF1, CCDC124, IRX2, PSAP, SSR3, MIPOL1, GOT1, CSGALNACT2, ZFAND1, EIF2A,
HECTD1, TFAP2B, TOX3, SSR2, ZCCHC7, ARL8B, KCNE4, ZNF722, ARID5A, KCNMA1, SESN2, MRPS10, TINCR, CCDC186, BOD1, LMAN1, DDX50, PGM3, TMEM45B, GNAI3, COPB2, SEC23B, REL, REXO2, KIAA0040,
ARHGEF38, DNAJC3, MAF1, MPZL2, UFM1, FNBP4, CTAGE15, N4BP2L2, CDK2AP2, LRRFIP2, GADD45A, ERP44, BRD1, RPN2, PPP2R2A, MT-ND4L, CHD2, SIRT2, ARF1, DDX10, GPCPD1, TSC22D1, NKTR, EIF4EBP1, TMED7-TICAM2,
SIRAL2, NIBAN1, TRAM1, ZNF22, PLPP5, UBXN4, XPOT, USP16, PCK2, KAT8, CTAGE4, GFPT1, CEP57, SLC52A2, LZTFL1, CRB3, MT2A, DDIT3, ALG5, ARL1, AP1AR, RSL24D1, ARFIP2, ICA1, MPHOSPH8,
ARF4, DUSP1, GADD45B, DDIT4, AKAP17A, TFDP2, RABAC1, CTAGE8, RNF19A, SELENOS, ARMCX3, INSIG1, PIERCE1, NFKBIL1, HSPA9, SLC7A8, INSIG2, ZNF791, LMO4, CCNB1IP1, BCAS2, OBP2A, AKR1A1, ACBD3, EPRS1,
IBTK, MICA, MOK, PQBP1, CANX, MCFD2, CHPF, MT-CO1, HINT2, EIF5, HSP90B2P, RSRP1, GNL2, DUSP14, FBXO32, ALKBH7, TPD52, WIPI1, ATF4, CYCS, HMGCR, SNW1, TPD52L1, PJA2, PPIB,
PPP1R2B, FYRD1, GNPTG, CD55, UQCC4, AAK1, DPCD, UCHL3, DYRK4, RIOK2, VSIG10L2, LRRFIP1, BBC3, FDPS, UBALD1, SSR1, TIMM10B, PLCG2, DDOST, CLIP1, GPT2, MT-ATP6, PIP4P1, GCNT2, OSBPL9,
OSBPL1A, GEM, UBC, PDIA6, UBE2B, SHB, RPN1, CBR3, HSPA5, PCMTD1, CLK1, ECI1, HOOK2, RORC, GABARAPL3, SLC7A11, ZNF503, LARP6, CYLD, HERPUD1, ARL4A, EDF1, TNFAIP8, MANF, MAP1LC3B,
LYSMD3, WDR33, MICB, BHLHE40, SACK1F, SPIRE1, GOLGA2, FAM3C, CTAGE6, PPP1R2P1, FTH1, CDC42EP1, MTURN, TINAGL1, HSPD1, DNAJC10, FAM241A, NSMCE2, RASEF, PIM3, ACO2, GOLGB1, ZNF486, TULP3, RB1CC1,
SLC3A2, MT-ATP8, JOSD1, VAV3, TOX4, TFG, PELO, CDV3, ATG101, THAP7, ZFAND2A, TRIB1, CCNH, MRPL54, TSPYL2, YIPF5, PRLR, ZNF24, MIA2, AGR2, CARS1, ZNF679, MVB12A, CAP2, SNAPC2,
SCFD1, CLIC4, YIPF2, HSD17B7, KCMF1, WDR45, ERLEC1, SLC25A36, ARHGAP45, NUDT16L1, TMED5, DDX17, BICDL2, ANG, CCDC107, SF3B5, WDFY2, JAK1, YARS1, CCDC174, TAF1D, SHMT2, MPG, CHAC1, MAP1LC3B2,
TMEM39A, ISG20, SRRM2, EIF1, SLC52A1, CREBRF, UACA, GABARAPL1, DDX49, ISOC2, AKAP17BP, UFD1, TMEM263, RTCB, USE1, TMEM125, TMED9, HMOX1, GOLT1B, CD44, QTRT1, CKS1B, DNAJB9, WDR13, INTS6,
TNFRSF18, DST, ESRP1, LRRC59, FNTA, SQLE, ECH1, SGF29, IRX5, BEX1, LITAF, IGBP1C, DNAAF11, SPCS2, NUPR1, IARS1, CREBZF, HMG20B, TRAPPC4, EIF2S2, MIA3, H2BC5, IGBP1, KLF6, GORASP2,
SEC63, HSP90B1, ERP29, ERG28, SPAG9, KDELR1, SLK, STK40, CCPG1, SELENOK, BET1, GMPPB, MTDH, P4HB, ARCN1, AKTIP, BTG1, ZNF735, HDLBP, HYI, TMEM41B, FTL, CEBPB, UBXN1, NEBL,
FKBP14, SH3BGR, CBY1, AKAP8L, PPP1R2, ASNS, SQSTM1, LRIF1, SLC9D1, STX5, PSAT1, EPB41, SLC1A4, SLC44A1, DNAJB11, CALR, NRBF2, RBL2, MT-CO2, CAMTA2, TNFRSF12A, GMDS, THRAP3, SRP72, CEBPG,
CIRBP, MPHOSPH10, TMED1, VEGFA, EIF4G3, SEC13, RAB9A, SEC31A, NQO2, LDLR, HMGCS1, OSTC, RHOV, PHF1, BLTP3B, SEC11C, SMG1, ARG2, SLC50A1, RAB40B, MTHFD2, DNASE2, TLCD5, SNAP29, MARCHF3,
DERL2, GLCCI1, EIF2AK3, CDYL, NXT1, PGRMC2, DUSP16, RRBP1, RHOQ, TUBA4A, BOD1L2, COPE, PGP, SRP54, EEF1D, H1-0, MT-ND2, PPIL2, RNF187, STX4, SEC61G, ZBTB21, SPSB3, GPR108, LARP1B,
GMPPA, RAB40A, CALU, H2AC25, ABHD5, MT-ND4, NRARP, JUN, SPTY2D1, ALDH2, COBLL1, FKBP11, ARFGAP3, OGFRL1, EHF, SREBF2, ZC3H7A, GOLGA5, MAPK6, LONP1, ATF3, BEX2, ECSIT, TXNRD1, THUMPD3,
SC5D, GET3, FKBP2, OFD1, NARS1, DAPK3, TSSC4, PARP2, SELENOP, TRIM27, TCP11L2, CNN3, GNL3, TMED7, KLHL21, BAG1, HBP1, GDF15, USO1, ACADSB, EXOSC1, TMED10, MT1X, LENG1, PNRC1,
TRABD, BNIP3L, SDHD, PTP4A1, DHCR7, SRPRB, SERP1, PHGDH, ZNF524, AARS1, MED8, DDX21, MAP4, PTS, NAPA, HM13, RBM39, AEN, USP12, LMAN2, EXOSC8, TMPRSS3, HSPA13, EIF4B, ZNF506,
SEC61A1, PRRC1, HCFC1R1, OSBP, CTNNAL1, SRPRA, GTF2F2, RALA, KDELR2, CISD2, NOP53, TRIB3, CREB3, MT-ND1, RIPK2, NEU1, CKAP4, PDIA3, DSEL, SLC35B1, MKNK2, CERS4, MT-ND5, DESI1, EXPH5,
HAGH, SETD7, CIRSR, FAM110B, ITGAV, CAT, PTRH1, RBCK1, ARMCX1, JMJD1C, TRIP11, CFAP36, SEL1L, COG3, TMEM258, BCL2, TPGS1, RAB5A, PRELID3B, FEM1C, SRP19, STX3, PIH1D1, KRT16, RASSF1,
PMM1, YJU2B, SYF2, SEC24D, PEF1, CRELD2, MRPS6, NR2F2, MED19, PNPLA8, PDIA5, ZPR1, THOC6, GOLGA4, MVD, BLOC1S6, EMC2, FNDC3A, PPP1R15A, TPPP3, MGST1, TCEA1, DNAJC1, PYCR1, MYDGF,
TP53RK, DNAJC12, SMC5, HBEGF, CTAGE9, CALCOCO2, TMEM214, TMF1, HYOU1, MPC1, SLC38A1, UBA5, CTAGE1, N4BP3, NUCB2, PMM2, ESCO1, OBP2B, NFKBIA, SLC30A1

Study: PMC10103953
